Coxsackievirus A12 2A protein
Homo sapiens, Enrichr library Virus-Host PPI P-HIPSTer 2020

Set type: human proteins that interact, or are predicted to interact, with a virus or viral protein
Resource: http://phipster.org/

Genes (9):
GRB2 BRCA1 STAT3 FN1 SRC NPM1 SUMO2 STAT1 ARHGEF4
